# Srebp-scap complex (SREBP-SCAP)

Organism: Drosophila melanogaster
Source: FlyBase gene groups

Members (2):
- SCAP (SREBP cleavage activating protein)
- SREBP (Sterol regulatory element binding protein)

Identifier: FBgg0002067
